Relations of Homo sapiens NPPC in curated interaction databases, through Pathway Commons

NPPC interacts with EYA2 (BioGRID) [PMID 27432908]; EYA3 (BioGRID) [PMID 27432908]; FZR1 (BioGRID) [PMID 33306668]; MME (HPRD) [PMID 9232196]; MTMR12 (BioGRID) [PMID 27432908]; MTMR14 (BioGRID) [PMID 27432908]; NPR1 (BioGRID) [PMID 1660465]; NPR2 (BioGRID/HPRD) [PMID 1309330, 1660465, 1672777, 12709393]; NPR3 (BIND/BioGRID/HPRD) [PMID 1309330, 1660465, 1672777, 11533490]; PTPN1 (BioGRID) [PMID 27432908].